Organism: Homo sapiens
Source: miEAA, miRPathDB Reactome mature

microRNAs (11):
- hsa-let-7a-5p
- hsa-let-7b-5p
- hsa-let-7c-5p
- hsa-let-7e-5p
- hsa-miR-186-5p
- hsa-miR-196a-5p
- hsa-miR-196b-5p
- hsa-miR-296-3p
- hsa-miR-652-3p
- hsa-miR-744-5p
- hsa-miR-760

microRNA set: rRNA processing in the mitochondrion
